# SPI1 (Spi-1 proto-oncogene)

Organism: Homo sapiens
Source: ChEA3 tissue library, retina
Content: genes co-expressed with the factor in samples of this tissue

Co-expressed genes (300):
CLEC10A, RIPK3, CD48, NCF4, FOLR2, HCLS1, BCL2A1, HK3, RNASE2, PROK2, IL10RA, MS4A4A, APLNR, CSF3R, ADGRG3, IL20, MEOX1, BIN2, IL1R2, CD53, DEFB107A, PARVG, DEFB107B, CD3D, S100A8,
RP11-960H2.1, MTND3P4, RP11-579O24.1, SLA, LAPTM5, ALDH1A2, AQP9, RP11-68L18.2, GGTA1P, SFTA2, IKZF1, RNF138P2, FCGR3B, IGKV1-27, RP11-159K7.1, CXCR2, ADORA3, C1orf162, CXCR1, RP11-50O21.1, GSTA3, RNASE7, FCER1G, PPBP, LIPN,
RP11-846F4.14, OR2T1, MMP8, RP11-618I10.2, AC114814.2, AC103563.2, MS4A6E, OR8G2P, IGKV3D-11, VEZF1P1, LYZL2, AF003529.2, CFAP53P1, OR6C69P, MTND5P41, IRF5P1, HNRNPA3P16, OR8B4, RP11-1396O13.14, IGKV3-20, TSPY12P, KCNK18, MTND4P29, ZSCAN5C, CYP4A27P,
RP11-134E15.1, LRRC4, KCTD9P3, CXorf65, RP11-404E12.1, SNRPD2P2, AC114783.1, RP11-575G13.3, RP11-417J1.3, TRAV27, DEFB127, RPS3AP50, BMX, NLRP5, MTND4P9, OFD1P3Y, RP5-972B16.2, RP11-241N4.2, OR7E39P, RP11-321E2.2, MTND1P31, GOLGA8DP, UBTFL8, GOLGA8UP, ODF1,
PRAMEF5, SHCBP1L, RP5-1033H2.1, RUFY4, RP11-375A20.1, BPIFA2, TPM3P2, OR9S24P, USP17L6P, TREML4, ABCG8, KRT90P, CPN1, RP11-561N12.2, UTS2, IL9RP2, HSD3B2, DEFA9P, PRB1, IGKV3OR22-2, MTCO1P6, OR4M1, OR4C48P, OR8U3, RP1-272E8.2,
RP11-512G4.1, MTND4P18, MTCO1P23, AC008427.2, BPIFB2, SPATA16, RP1-130G2.1, AHCYP7, MTATP6P18, AC003958.6, RP11-572H4.1, NINJ2, CYP2C59P, EEF1GP4, RP11-74M13.6, PRSS3P1, JCHAINP1, KRT1, OR6R1P, CLECL1, RP11-728L1.1, KRTAP25-1, TUBB4BP4, SLC12A1, OR5J2,
RP11-692E14.1, TRBV7-6, RP11-925D8.3, OR5K4, ALG3P1, TULP3P1, SIGLEC5, AC008984.7, OR5BA1P, RP11-55C6.1, OR10J4, SASH3, TRBV15, ENSAP3, OR2AH1P, RP11-148O7.2, MAP3K19, HLA-DPB1, TMCC1P1, FDPSP4, AC018693.5, TLR8, OR1D5, MMP9, OR2T29,
FMO1, SERPINA12, ZNF683, ASS1P4, RP11-360A9.3, MTCO1P35, RP11-355I22.8, RASAL1, TRAV10, RP11-529A4.16, NOD2, RP11-609L3.2, FXNP1, OR7E1P, RPIAP1, RAB25, RP11-432M8.7, OR1L6, TXNP5, RAB11AP2, RP3-491M17.1, LBP, OR7E111P, UGT2B25P, RP11-744K17.8,
MTCO3P41, TOMM22P1, OR56B2, KRT84, MTCYBP20, CTD-2200P10.3, QTRT1P1, TAS2R41, CALCA, RP11-522B15.6, OR2W5, RP11-42L13.3, SLC22A24, MTND3P12, OR52A5, OR2L2, RP11-20E23.1, NKG7, OR3A5P, MAS1L, RP11-515C16.7, ATP8B5P, HMGB1P38, DEFB136, RP11-115A15.4,
RP11-267C16.2, S100A12, DCAF4L2, AP000351.4, KRTAP19-9P, SSX14P, TRIM51DP, RP11-812E19.5, RP11-321E2.6, OR4D10, TRAV35, IGHA1, PTGER3, OR13Z2P, OR13C5, TRIM54, IFNL1, MTCYBP1, RPL12P36, OR6C5P, SLC6A21P, NDUFB4P11, OR1I1, AC090955.5, AC008834.2,
RP11-374I15.1, OR5M12P, RPL7L1P3, MTND6P8, GEMIN2P1, CTD-2085J24.5, CTD-2218K11.3, IFNA4, RP11-294C11.7, ACCSL, RP4-630C24.1, RP11-245G13.1, RP11-638D14.1, MTCO2P23, CENPUP2, TRBV5-2, TRGJP1, RP3-340H11.2, OR4R3P, KLKB1, GZMH, OR9I1, CES1P2, KRTAP20-2, DDX43P2,
MTND6P9, OR10AB1P, PRELID3BP2, OR6K5P, HMGN2P31, HLA-DPA3, ATP5MGP5, RP13-644M16.4, RP11-216M21.9, PRAMEF18, MED15P7, PDYN, CDY14P, CDY23P, MTND2P17, OR1X1P, MTND3P24, DBIL5P2, IGKV3D-25, OR1A1, RPL12P46, CH17-39B16.2, OR7E163P, OR1X5P, RP11-80F22.16
